Set: Ganglioside GT1b (d18:1/22:0)
Species: Homo sapiens
Database: Harmonizome dataset HMDB Metabolites of Enzymes
Link: http://www.hmdb.ca/metabolites/HMDB11984
Set type: metabolite
Association: protein-metabolite associations by manual literature curation
Measurement: association by literature curation

Genes (39):
- GLTP (glycolipid transfer protein)
- CD1D (CD1d molecule)
- PIGK (phosphatidylinositol glycan anchor biosynthesis class K)
- PIGC (phosphatidylinositol glycan anchor biosynthesis class C)
- PIGW (phosphatidylinositol glycan anchor biosynthesis class W)
- PIGS (phosphatidylinositol glycan anchor biosynthesis class S)
- GM2A (ganglioside GM2 activator)
- PLEKHA8P1 (pleckstrin homology domain containing A8 pseudogene 1)
- PIGA (phosphatidylinositol glycan anchor biosynthesis class A)
- PIGX (phosphatidylinositol glycan anchor biosynthesis class X)
- GLTPD2 (glycolipid transfer protein domain containing 2)
- PLEKHA8 (pleckstrin homology domain containing A8)
- PIGT (phosphatidylinositol glycan anchor biosynthesis class T)
- B3GALT5 (beta-1,3-galactosyltransferase 5)
- GBGT1 (globoside alpha-1,3-N-acetylgalactosaminyltransferase 1 (FORS blood group))
- PIGF (phosphatidylinositol glycan anchor biosynthesis class F)
- PIGU (phosphatidylinositol glycan anchor biosynthesis class U)
- PIGB (phosphatidylinositol glycan anchor biosynthesis class B)
- CD1C (CD1c molecule)
- B3GNT5 (UDP-GlcNAc:betaGal beta-1,3-N-acetylglucosaminyltransferase 5)
- PIGN (phosphatidylinositol glycan anchor biosynthesis class N)
- CD1B (CD1b molecule)
- CD1E (CD1e molecule)
- PIGM (phosphatidylinositol glycan anchor biosynthesis class M)
- PIGG (phosphatidylinositol glycan anchor biosynthesis class G (EMM blood group))
- PIGP (phosphatidylinositol glycan anchor biosynthesis class P)
- GPAA1 (glycosylphosphatidylinositol anchor attachment 1)
- PIGV (phosphatidylinositol glycan anchor biosynthesis class V)
- PIGL (phosphatidylinositol glycan anchor biosynthesis class L)
- PIGY (phosphatidylinositol glycan anchor biosynthesis class Y)
- CD1A (CD1a molecule)
- CPTP (ceramide-1-phosphate transfer protein)
- PIGQ (phosphatidylinositol glycan anchor biosynthesis class Q)
- PIGO (phosphatidylinositol glycan anchor biosynthesis class O)
- LBP (lipopolysaccharide binding protein)
- NPC2 (NPC intracellular cholesterol transporter 2)
- PIGH (phosphatidylinositol glycan anchor biosynthesis class H)
- GBA2 (glucosylceramidase beta 2)
- PIGZ (phosphatidylinositol glycan anchor biosynthesis class Z (Gwada blood group))
